Gene set: NANOG
Species: Homo sapiens
Database: Harmonizome dataset Pathway Commons Protein-Protein Interactions
Description: Nanog homeobox.  (NCBI Entrez Gene Database, 79923)
Link: http://www.ncbi.nlm.nih.gov/gene/79923
Set type: interacting protein
Association: protein-protein associations from low-throughput or high-throughput protein-protein interaction data
Measurement: association by data aggregation

Genes (7):
- EPAS1 (endothelial PAS domain protein 1)
- MED12 (mediator complex subunit 12)
- ZNF281 (zinc finger protein 281)
- UBC (ubiquitin C)
- ZIC3 (Zic family zinc finger 3)
- SALL4 (spalt like transcription factor 4)
- RHOXF2 (Rhox homeobox family member 2)
